anterior group of nuclei, left
Homo sapiens, Harmonizome dataset Allen Brain Atlas Adult Human Brain Tissue Gene Expression Profiles

Set type: tissue
Association: gene-tissue associations by differential expression of gene across tissues
Measurement: gene expression by microarray

High expression (669):
AMOTL1, UBL4B, SMCO2, LRP8, TMEM131, ATAD2, RAB4A, CELF2, SPHAR, THSD7A, NOG, FZD9, KIAA0319, ITGA5, CPLX3, MAMDC2, COL4A3, OSBPL5, MEI1, ASCL2, SLC6A1, PIK3CD, TMEM65, TAFA4, BCHE,
KITLG, NOD2, GRIP2, MATN3, TEX30, GALNT14, COL10A1, ENPP5, PLCH1, OVOS1P, SH3KBP1, PALM2AKAP2, CACHD1, ETV6, SEMA3E, LOC727799, CIT, GDF10, LOC440434, VEGFC, TBK1, FSTL4, PTPRJ, TPP2, NKD1,
HCN4, SLC19A4P, ATP2A2, NEXN, PDGFRL, VASH2, TMEM50B, FAM20A, OPRL1, PRELID2, RGS3, PRKCH, LIPG, WNT3, RGS16, CYLD, VENTX, OR5AP2, EXTL3, ZNF423, RPEL1, ADGRA1, PITPNC1, GABBR1, XIRP2,
RASSF3, NTNG1, AIRIM, ADGRG6, IRAG1, ASAP1, GRAMD2A, LRRTM1, SESTD1, GALM, NR2F1, LRP4, LOC100289350, DKK2, SOX14, POLRMT, FAM20C, CLMN, PTPN3, ASIC4, ABHD12B, ILDR2, CASQ2, CDH6, DMBX1,
FAM110A, GLRA3, CILK1, DENND2D, CACNA1C, NPPC, ELMO1, CYP27C1, THSD4, B4GALT6, PCOLCE2, TANC1, RORA, RERE, KRTAP20-3, VANGL1, WLS, COPS9, ZMAT4, B3GLCT, RASSF5, XYLT2, GSR, BBS7, PCP4,
CTNND1, SLC2A13, MGC12916, STK38L, FRAS1, SLC23A2, LOC100129781, CHRNA2, CNTN4, TMEM41A, SLC6A13, DEFA5, HTR7, RGS8, ADAMTSL1, ATP10A, SLC43A2, GDPD5, CHRNA4, COL4A4, TP53I3, BMP5, CACNA1G, SULT2B1, CACNG1,
PHACTR2, CPNE7, TCF7L2, CTSC, SHOX2, ROBO1, PLAGL1, HABP2, EEF2KMT, LRRC66, MIMS2, MYO1B, SPOCK1, EQTN, BHLHE40, TMEM108, PTN, ST8SIA6, FLJ32790, DTX2, KIT, EPHA8, B3GNT7, CDADC1, TINCR,
ZDHHC22, CNKSR3, DEPTOR, CAMK2D, STUM, STK35, ADRA1D, WNT5B, KCNK13, GPR4, SCAMP1, ADCY8, NEU4, LHFPL3, EFNA2, GSG1L, PTAR1, CHST2, INPP5A, NRP1, ST8SIA4, RSU1, GRIK1, FAM53B, SHISAL1,
GPA33, CARD11, FJX1, STPG1, PFKFB2, CHRNA3, HDAC9, MAGEB1, SERPINE1, ROBO3, ABTB3, SAMD5, TRABD2A, TPD52, SYNDIG1L, GALNTL6, PTHLH, VOPP1, MARCHF3, CRH, EPN3, PCDHB14, SNX9, HRH3, CCBE1,
NRSN1, PROX1, PARVB, GNL2, GREM2, KNDC1, BDH2, HOMER2, ANKRD9, WNT2, GTF2IRD1, SHD, COL1A1, DDAH1, SYNPR, CAPN13, INPP4B, ADARB2, LMO7DN, MAP2K6, PDE4D, KCTD17, PRKG2, OR5K3, SPTSSB,
OPN1MW, AKR1C3, SEZ6L, PTPN4, PRXL2A, PAQR9, PITPNM1, FGF18, RDH12, ACSL3, ANKRD34C, SUSD4, PLCG2, SESN3, CTSK, PPFIBP1, DLX3, NMT2, ANGPTL6, TSPAN12, CYP2J2, PLEKHG1, CALM2, MTMR7, CEACAM22P,
TSPAN2, IGSF3, POLR1G, FAM86C1P, OTUB2, PLAUR, VAV3, EML4, LRTM2, ZFHX3, ARSA, LHX9, MTND4P12, C2CD2, CYFIP2, SSR3, ZNF710, DNER, HASPIN, CLDN12, PEAK1, RTTN, WNT4, ITGA6, TESK1,
UXS1, SLC1A7, BRI3, NPL, STK24, VAMP2, NFASC, TAF11, NEB, OPRM1, EPS15L1, NSDHL, RGMA, CSAG4, MED19, GULP1, KLF12, RAVER2, DPYS, MCF2, CTSH, C3orf70, STXBP6, RASGRP2, TGFBR2,
FFAR4, HEBP2, ARHGAP18, FAM169A, TOX3, KIAA0232, SHISA9, AKR1C4, ISG15, CD247, OTOS, TGOLN2, SLC25A40, SEMA4G, ALX1, AKR1C1, GABRR1, MAP4, ARID5B, NPHS2, AUTS2, ANHX, LPO, SLC7A8, RGS7BP,
TLK1, NR2F2, CCND1, LRRN1, METRNL, LEF1, TSPAN14, SLC24A3, MMP15, SLC1A1, MUC3A, LKAAEAR1, PPM1L, NTS, SHANK3, GPAT2, LRRC17, SYT9, SMPX, SHISA6, RHOBTB1, DEFB1, SIM2, LGALS3, SLC8A1,
PRR15, SEPTIN6, PYGL, RCC2, BMP7, GRWD1, TNFRSF19, UCA1, UBE2H, EME1, RASL11A, EGFEM1P, ASB9, ISM1, OR1J4, ZNF404, CAV2, SUOX, KCNJ14, KCNA4, LRRC49, PCDHB6, ADGRB1, SHISAL2A, LOC440173,
KCNQ1, CA12, KCNQ3, SP5, HES4, ZDHHC14, MAS1L, LRRFIP2, ITSN2, TBX5, TIMM50, UROS, MTCH2, CDYL, QRFP, LOC100128843, MOB3B, N4BP3, PAMR1, PPP1R14B, RBBP9, OR3A2, NYAP2, CHRM2, RSPO3,
UBE2A, DBNDD1, PDCD1, SDC1, PPP1R11, PROSER2, CALML3, ZEB1, GRIN2D, RETREG1, DNAH5, BLTP1, ATP2C1, EPHX1, TCF7, CFAP61, GABBR2, RASGRF1, PDCD5, TMUB1, ZDHHC5, INSYN1, STING1, RPE65, OR11H4,
NAV1, LSAMP, DDX10, SPRR1B, RNF126, GPR161, CASTOR1, ZBTB1, SLC16A6P1, FAM182B, OR7G1, TEDC2, OPN3, TAPBPL, FAM86B1, KLHL41, ROPN1, DECR1, SIK3, C8orf82, SPOCK2, RGS19, CXCL3, QTGAL, CASS4,
ACER2, PNPLA5, PPP2CB, RNF182, FZD8, ASF1B, CD81, ETFDH, EXTL2, AAK1, CD79A, IL1RAP, CYP3A4, DYRK3, C1QTNF2, RASSF4, ENAH, ARHGEF11, MCCC2, CREB3L2, MID2, MAP4K2, DUSP1, GPR85, GUCY1A1,
SVOPL, TRPC3, FGF13, LOC90246, KIAA0087, TNMD, LOC401021, SYT11, SLC22A11, HHIP-AS1, NRCAM, SIPA1, TMED5, FAM194C, VPS36, RCAN2, COL9A1, PLEKHA7, GPR17, LCNL1, IL1RAPL1, SOX13, KCNK5, PCDHGA1, TOX2,
TGFBR1, RHPN2, FAM86C2P, ARHGAP44, LRRTM2, TRIM8, CPNE4, KLHL5, FOXR1, CCDC91, PSG7, OR2T12, SFMBT2, MTCL3, ORAI3, F11, LOC388849, PLXDC2, OC90, RASD2, MTMR11, DEFB115, CHRNA6, HMGXB3, GPC1,
PI15, AMZ1, CREB3L3, UBE2O, PLA2G1B, SLC16A6, TAP1, TMOD3, OTX2, LOC100288560, TAL1, OR2T6, LYPD6B, RILP, TBC1D16, GPX5, ADH1C, PADI4, ZBTB26, BIN2, ADAM12, OR13C4, MRPL34, CDC42BPA, RSRC1,
SPATC1, MAP1S, CAV1, SLC8A3, DLGAP3, CD226, ALDH4A1, ABCA9, OTC, DACT3, HPGD, OTUD6A, KCNA5, C8orf74, RAB6D, PCDHB13, ENTREP3, NALCN, WWC1, PLEKHA6, SUSD2, TFE3, MTOR, PEBP1, VASP,
DLEU7, FLJ13224, PPM1J, LINC02914, INHBB, RUBCNL, HERPUD1, HMGCS2, SLC17A6, RAI14, RUNX3, PCDHB5, NCEH1, CSAG1, HOXB13, RBM22, OTUD1, SLC22A4, MAPRE2, LOC389607, MED12L, SHC1, HSPC081, TAS2R41, TRPC5,
TMEM232, TBX15, PLA2G4E, COLEC12, GNLY, PRSS58, NTAQ1, SLC38A8, FRMPD1, LINC02870, DNAJB4, COX6A2, ADGRD1, GATA3, JAK1, CROCCP3, GOLM2, DHX58, PPFIBP2, HSPH1, LACC1, NET1, P2RY2, LOC729222, QPCTL,
USP43, DAPL1, KATNAL1, TRNP1, MRAP2, KCNQ4, LOC643923, LRP1, PDE3A, PCDHB10, IMPA1, WNT10A, SMIM3, HDAC7, HLA-DOB, SLC22A3, SH3BGRL2, FEM1C, GJC1

Low expression (573):
TWF2, TNPO1, TSPAN19, ETNK1, MPP3, AP1S2, ZNF607, ZDHHC4, RAE1, FOXP4, CSKMT, INO80C, SHF, MRPL49, PAFAH1B3, SARNP, MAD1L1, SPARCL1, SNCA, KRT18, GPX3, MED6, MPPED2, ZDHHC8BP, SGSM1,
CTXN2, RFC3, MIS18A, HCG4, KNSTRN, RAD51D, NEGR1, LTO1, KCTD20, PSMD14, KLRG1, LOC100128239, FBXO22, KBTBD11, GFRA2, GMCL1, RRP7BP, TEX10, LXN, KIDINS220, HMCES, EIF3E, EPHA7, MBLAC2, MED31,
NEBL, GREB1, DMAC1, CCDC59, RARS1, CCDC82, C8orf34, CCDC28A, ENO1, ASS1, EXO5, SCAMP1-AS1, POLR1E, NUPR2, CNIH4, ZCCHC3, FLJ40288, CLEC4G, MTR, EIF4B, CRYM, HSF2, AP4B1, NAA35, ZDHHC18,
WDR5, SLC7A14, PNOC, MPP7, RIPOR2, MED27, MTCL1, PEG10, FIGNL2, TMEM200A, DANCR, TMEM74, MDN1, KRT10, STAC2, GSTM4, MYOM2, MAP2K5, ALG6, MSL3B, C1orf50, DCP2, ESD, SLC36A4, KLF10,
TMEM18, RYR2, ACTR10, PRRT4, PIP5K1B, NPTX1, ZNF789, FAM228A, ORC5, FAM50B, LOC100129321, KRT18P65, ZNF189, DHDH, MNS1, FBXO25, FRG1, LCMT1, THRA, HBZ, GSTM3, SSTR2, RPS6KA2, TSLIG3C, PLEKHO1,
PELO, GSE1, MTNAP1, TOMM6, UTP23, CCDC148, MARK3, TNNC2, KDM1A, GRM8, PTPRU, CCDC110, RPRML, CRYZL1, CABP1, PDE1A, PENK, CCNH, PTGR1, PRR16, CCDC149, TRAF3, UNC5A, EDC3, RAD18,
INAFM1, ZNF780B, FBXO31, USP47, TAF1A, DDIT4L, BOD1, GRPR, NAA10, YPEL5, PRSS3P2, DRG1, TMEM128, DPH5, CYB5D1, TMEM263, PDIA5, LRRC28, VSIG8, ZNF454, NOL4L, PPP1R1C, SMIM8, MAN1A1, XPO7,
RNF32-DT, RIOX1, RESP18, SCGB3A1, ST7, METAP2, RPP21, ARPC2, GMCL2, OPTN, RPL6, BRCC3, NPM2, ZNF184, RNF149, PGM1, DUSP23, MAPKAPK5-AS1, EPCAM, FCRLB, COQ7, PRSS3, POLR2C, PSMB6, EIF3L,
FAHD2A, PRINS, SERP2, A1BG, LOC400684, TDRKH, COL6A1, MICU2, LURAP1, EIF3D, ZNF267, SPRYD3, HAPLN1, WDSUB1, LIG1, RAD21, PAXIP1-DT, CD24, ZFAND2A, GTPBP8, PRSS1, GOLGA7B, MRPL33, EIF1B, ATAT1,
CCDC47, TYW1, BAIAP2, COX19, ZNF611, OBI1, DOC2A, CENPH, AMDHD1, MARCHF9, HGSNAT, LDAF1, ZBTB24, SIRAL2, SLC36A1, BRF2, SNHG8, ZSWIM7, ERBB4, SLC27A2, EOLA1, MCM2, ZMYND10, PRKAA2, ZNF391,
FAM228B, SNAPC5, RPL28, EIF3M, ZWILCH, NEIL2, ZNF121, SAP18, PJA1, TCP1, SLC35A3, TCEAL9, DSTN, SMYD3, XTBD1, STX12, KRTAP17-1, GALNT16, ABL2, PAPOLG, STRADA, C17orf107, PIGF, MEIS3, DCLK1,
OGFOD1, RABGAP1, EGR4, METTL6, MCF2L-AS1, SSH2, PRSS2, HPS6, RASGEF1A, NDST3, LGI2, ABLIM3, NRF1, IL27RA, SOWAHA, WDR27, PKD1P1, IDNK, ERICH1, H4C8, DGUOK, SLC6A15, ADGRV1, SNHG28, PLAC8L1,
DTX4, RPSA, THSD7B, ISCU, RAD50, PPOX, TSG101, CHCHD3, USP46-DT, TRPC4, CREB3, TSN, SH3BP5, DET1, SNU13, CRCP, IAH1, SNRPE, PRPF19, SLC16A8, UCHL5, CHCHD7, ZNF547, STRADB, ALKBH3,
ACD, EXOC4, CEP250, CUL4B, C2orf15, FBXO38, NCOA7, SNHG29, CIB2, CPLX2, ECRG4, SLC46A2, EEF1A2, EXOSC9, PRKCI, ANKRD28, MTX3, ANAPC10, LSM3, LOC728613, GABRG3, PSMA6, AIFM2, SFI1, FAM13B,
KHDC1L, PARPBP, EDRF1, CCNB1IP1, ORC2, ZNF559, RC3H2, FIGNL1, RRN3P1, ELF2, CEP162, CCND3, PTS, EIF6, RPUSD4, CASP6, PDRG1, RPL39L, PTTG1, SVBP, PALS2, R3HCC1L, PKP3, LAMP5, MAPK9,
ATP9A, MRPL45, CCZ1B, PSMB3, TMEM14B, GTF2B, DTNB, EXOC8, PHACTR1, LYSMD3, PSMB7, EXT2, RHOF, EDARADD, DMKN, RHOV, GLA, EID2, RNASEH1, GOLGB1, KCNK10, PUDP, CYBC1, ZER1, IGBP1,
RMND1, NBAS, PUF60, SSBP3, SNED1, NUAK1, CIAO2B, ERH, SAMD1, AKR7A2, AGO1, SNX11, ZGRF1, AP3M1, SLC4A9, ING2, PUS7L, L3HYPDH, TAF1B, ZNF497, TBC1D9B, ODC1, VMA12, DACH1, PALM3,
CCKBR, KCTD9, TOE1, ZFAND1, TEKT2, VAPA, WDR74, KHDC1, STIM2, TRHDE, NDUFB6, NEURL3, RPF1, POTEKP, CBR3, NLE1, POTEM, SEC61G, HAX1, SUSD1, PCNP, TSEN2, KCNQ5, RRM1, FNDC9,
RBBP7, FBXW11, PTTG3P, EIF3LP3, SLC26A1, RPL17, KRABD4, C2CD4D, HLA-F-AS1, ZNF136, NLRX1, SCPEP1, ZC3H15, NWD2, USP30, C2orf69, PTTG2, CARS2, SS18L2, CNTNAP3, GPR83, EEF1AKMT2, NDUFC2, CDK13, ZDBF2,
SEMA3A, RYK, SLC25A44, CBY1, CYP26B1, ZNF10, FLJ38668, LYRM1, TAC1, CRSP8P, GTPBP10, CHID1, MAGEH1, HNRNPA0, GNAI1, PHF13, LOC391322, NBPF4, CALN1, RPL27, NOVA1, PLPBP, NIPSNAP3B, GFOD1, KLK7,
STK4, CAND1, ZNF554, LOC729603, RBM11, MAD2L1, EID2B, DCTN3, UFC1, ZIK1, RPL4, TPBG, ZNF527, SERTAD4, SKIC8, EPCIP, KCNH1, RFC5, DAB2IP, PEX5, LOC729973, MRPL44, TTC13, SYT10, EMC9,
BHLHE22, GNG4, E2F6, GNPDA1, UBL7, FAM13A, ZNF879, ABHD10, C1QTNF12, LOC644662, LINC00574, FBXO21, SRSF9, PABPC4, FRAT1, SMDT1, ADPRM, MSH2, SERF1A, WDR83OS, CNPY3, SLC7A4, SPTBN5, IQCB1, LOC100287869,
GTF2H4, ARMCX5, EXOSC2, RPSAP9, SAMD13, TECPR1, ATXN7L1, EML6, CFAP68, PRR19, FBXO17, COPA, CHGB, PYDC1, PLRG1, CCNO, TM6SF1, TMEM106C, TLE4, HTR2C, NUDT11, ALG14, MCF2L2
